Gene set: trimeric
Species: Homo sapiens
Database: Harmonizome dataset GeneRIF Biological Term Annotations
Set type: biological term
Association: gene-biological term associations from literature-supported statements describing functions of genes
Measurement: association by literature curation

Genes (63):
- ADIPOQ (adiponectin, C1Q and collagen domain containing)
- APBB1 (amyloid beta precursor protein binding family B member 1)
- APC (APC regulator of Wnt signaling pathway)
- APH1B (aph-1B gamma-secretase subunit)
- APP (amyloid beta precursor protein)
- AR (androgen receptor)
- BGN (biglycan)
- C1QTNF5 (C1q and TNF related 5)
- CAPRIN2 (caprin family member 2)
- CARD11 (caspase recruitment domain family member 11)
- CD207 (CD207 molecule)
- CD81 (CD81 molecule)
- CD9 (CD9 molecule)
- CHD8 (chromodomain helicase DNA binding protein 8)
- CHRM2 (cholinergic receptor muscarinic 2)
- COL10A1 (collagen type X alpha 1 chain)
- COL1A2 (collagen type I alpha 2 chain)
- CSNK2A1 (casein kinase 2 alpha 1)
- CSNK2B (casein kinase 2 beta)
- CTNNA1 (catenin alpha 1)
- CTNNB1 (catenin beta 1)
- DUT (deoxyuridine triphosphatase)
- ERBB2 (erb-b2 receptor tyrosine kinase 2)
- ERBB3 (erb-b2 receptor tyrosine kinase 3)
- ERVK-6 (endogenous retrovirus group K member 6, envelope)
- FCER2 (Fc epsilon receptor II)
- FCN2 (ficolin 2)
- FCN3 (ficolin 3)
- FGFR1 (fibroblast growth factor receptor 1)
- GRB14 (growth factor receptor bound protein 14)
- HDAC1 (histone deacetylase 1)
- IL2 (interleukin 2)
- KAT5 (lysine acetyltransferase 5)
- LIG1 (DNA ligase 1)
- LMAN1 (lectin, mannose binding 1)
- MDM2 (MDM2 proto-oncogene)
- NCSTN (nicastrin)
- NGFR (nerve growth factor receptor)
- NOTCH1 (notch receptor 1)
- P2RX2 (purinergic receptor P2X 2)
- PAF1 (PAF1 component of Paf1/RNA polymerase II complex)
- PID1 (phosphotyrosine interaction domain containing 1)
- PKD2 (polycystin 2, transient receptor potential cation channel)
- PKD2L1 (polycystin 2 like 1, transient receptor potential cation channel)
- PLA2G1B (phospholipase A2 group IB)
- PPP2CA (protein phosphatase 2 catalytic subunit alpha)
- PRKCD (protein kinase C delta)
- PRKD1 (protein kinase D1)
- PSEN1 (presenilin 1)
- PSEN2 (presenilin 2)
- PTGS2 (prostaglandin-endoperoxide synthase 2)
- PTP4A1 (protein tyrosine phosphatase 4A1)
- RANBP1 (RAN binding protein 1)
- RBL1 (RB transcriptional corepressor like 1)
- RNF40 (ring finger protein 40)
- SFTPD (surfactant protein D)
- SLC1A2 (solute carrier family 1 member 2)
- SPRY2 (sprouty RTK signaling antagonist 2)
- TLR3 (toll like receptor 3)
- TNFSF18 (TNF superfamily member 18)
- TNFSF9 (TNF superfamily member 9)
- TP53 (tumor protein p53)
- ZBTB32 (zinc finger and BTB domain containing 32)
